PPARA (peroxisome proliferator activated receptor alpha)
Homo sapiens, TFLink, small- and large-scale evidence

Targets (142):
ACADL, ACOX1, ACOX2, ACSL1, ADIPOR1, ADIPOR2, AKT1, ALKBH2, ANGPTL4, APOA1, APOA4, APOA5, APOB, APOBR, APOC3, ARHGDIG, ATP6V1F, BCL2L13, BICD1, CALU, CAPRIN2, CAPZA2, CARD8, CCND1, CCND2,
CD36, CETP, CFAP68, CGB3, CGB5, CITED2, CPT1A, CUL1, CYP1A1, CYP2C9, CYP4A11, CYP51A1, CYP7A1, DDX42, DENND4A, DHRS4, EDN1, ELOVL5, ELOVL6, ERC1, FABP1, FABP3, FABP4, FADS1, FADS2,
FANCD2, FCER1A, FCF1, FDXACB1, FGB, G0S2, GADD45A, GADD45B, GADD45G, GATA3, GOT1, GRK6, HECTD4, HMGCS1, HMGCS2, HMOX1, HNMT, IGFBP1, IL23A, IL6, IL6R, IRAK4, KIAA1191, LIPA, LIPE,
LPCAT4, LPL, MLYCD, MMP9, MYB, MYC, NAGLU, NCKAP5L, NFE2L2, NFIX, NFKBIA, NME1, NME2, NOL3, NOX1, OAZ2, PAN2, PANK1, PAPLN, PCK1, PDHA1, PDK4, PEX1, PLIN2, POLR3G,
PPARA, PPHLN1, PPIA, PTGS1, PTGS2, RAB11A, RBM18, RBSN, RETN, RPS14, SCGB1D1, SEMA6B, SERPINE1, SIK3, SIRT6, SLC25A20, SLC25A3, SLC9A1, SLC9B1, SOD2, SREBF2, STAT5A, STK11, SULT2A1, TEAD1,
TEF, TGFB1, TMEM268, TP53BP1, TRPM7, TUBA1B, TXNIP, UBE2N, UCP1, UCP3, UGT1A9, UGT2B4, VEGFA, YAF2, ZNF622, ZNF770, ZSCAN21
